Organism: Pseudomonas aeruginosa PAO1
Source: Gene Ontology annotations
Aspect: biological process
Evidence codes: IBA biological aspect of ancestor

Genes annotated directly (1):
- PA0883 (acyl-CoA lyase subunit beta): involved in, IBA

GO term: citrate metabolic process
The chemical reactions and pathways involving citrate, 2-hydroxy-1,2,3-propanetricarboxylate. Citrate is widely distributed in nature and is an important intermediate in the TCA cycle and the glyoxylate cycle.
Identifier: GO:0006101
Synonyms: citrate metabolism
Parent terms: is a tricarboxylic acid metabolic process
